Organism: Mus musculus
Source: miEAA, GO Annotations indirect mature

microRNAs (9):
- mmu-miR-466d-5p
- mmu-miR-466l-3p
- mmu-miR-466k
- mmu-miR-466f
- mmu-miR-466i-5p
- mmu-miR-3472
- mmu-miR-681
- mmu-miR-5110
- mmu-miR-466l-5p

microRNA set: forebrain neuron fate commitment (GO:0021877)
